spermatogenic failure 20
Xenopus laevis, Alliance of Genome Resources disease annotations

A spermatogenic failure that is characterized by autosomal recessive inheritance of sperm flagellar morphological abnormalities that has material basis in mutation in the CFAP44 gene on chromosome 3q13.

Identifier: DOID:0070166
Synonyms: SPGF20
Parent terms: is a autosomal recessive disease; is a spermatogenic failure
Evidence codes: IEA electronic annotation

Associated genes (1):
- cfap44.L (cilia and flagella associated protein 44 L homeolog): implicated via orthology, IEA based on CFAP44 (Hsa)
